Organism: Homo sapiens
Source: Probes & Drugs

Targets (7):
- PSMB10 (proteasome 20S subunit beta 10): inhibitor; covalent; biochemical pActivity 6.91; cellular pActivity 7.24
- PSMB7 (proteasome 20S subunit beta 7): inhibitor; covalent
- PSMB5 (proteasome 20S subunit beta 5): cellular pActivity 5.3
- PUP1: inhibitor; covalent
- PSMB8 (proteasome 20S subunit beta 8): biochemical pActivity 6.74; cellular pActivity 7.34
- PRE2: inhibitor; covalent
- PSMB2 (proteasome 20S subunit beta 2): cellular pActivity 6.14

Compound: PD193763
